Kinome_377
Homo sapiens, DSigDB

Evidence: kinase inhibitor profiling, Roche panel

Targets (1):
- CDC7 (cell division cycle 7): Ki 1.58489 nM
